GO term: dihydroorotate dehydrogenase (quinone) activity
Species: Pseudomonas aeruginosa PAO1
Database: Gene Ontology annotations
Description: (S)-dihydroorotate + a quinone = orotate + a quinol.
Identifier: GO:0106430
Parent terms: is a dihydroorotate dehydrogenase activity; is a oxidoreductase activity, acting on the CH-CH group of donors, quinone or related compound as acceptor
Aspect: molecular function
Evidence codes: IEA electronic annotation

Genes annotated directly (1):
- pyrD (dihydroorotate dehydrogenase): enables, IEA
